Organism: Homo sapiens
Source: CellMarker 2.0
Tissue: Lacrimal gland
Condition: normal

Marker genes (5):
- KRT5 (keratin 5): experiment (PMID 33730555)
- MYLK (myosin light chain kinase): experiment (PMID 33730555)
- MYH11 (myosin heavy chain 11): experiment (PMID 33730555)
- ACTA2 (actin alpha 2, smooth muscle): experiment (PMID 33730555)
- TPM2 (tropomyosin 2): experiment (PMID 33730555)

Cell type: Myoepithelial cell, Lacrimal gland
Cell Ontology: CL:0000185
Papers: Exploring the human lacrimal gland using organoids and single-cell sequencing. Cell stem cell 2021 (PMID 33730555)
